Organism: Xenopus tropicalis
Source: Gene Ontology annotations
Aspect: biological process
Evidence codes: IEA electronic annotation

Genes annotated directly (1):
- rwdd3 (RWD domain containing 3): acts upstream of or within, IEA

GO term: positive regulation of hypoxia-inducible factor-1alpha signaling pathway
Any process that activates or increases the frequency, rate or extent of hypoxia-inducible factor-1alpha signaling pathway.
Identifier: GO:1902073
Synonyms: activation of HIF1alpha pathway; activation of hypoxia-inducible factor-1alpha signalling pathway; positive regulation of HIF1alpha pathway; positive regulation of hypoxia-inducible factor-1alpha signalling pathway; up regulation of HIF1alpha pathway; up regulation of hypoxia-inducible factor-1alpha signaling pathway
Parent terms: is a regulation of hypoxia-inducible factor-1alpha signaling pathway; is a positive regulation of intracellular signal transduction
Regulates: positively regulates hypoxia-inducible factor-1alpha signaling pathway
